Gene set: Genes with Mutations Associated with Endometrial Cancer
Species: Homo sapiens
Database: Enrichr library Elsevier Pathway Collection
Set type: genes taking part in a curated pathway
Resource: http://www.transgene.ru/disease-pathways/

Genes (10):
- TP53 (tumor protein p53)
- ARID1A (AT-rich interaction domain 1A)
- MSH2 (mutS homolog 2)
- MSH6 (mutS homolog 6)
- PTEN (phosphatase and tensin homolog)
- MSH3 (mutS homolog 3)
- PIK3CA (phosphatidylinositol-4,5-bisphosphate 3-kinase catalytic subunit alpha)
- CTNNB1 (catenin beta 1)
- KRAS (KRas proto-oncogene, GTPase)
- MLH1 (mutL homolog 1)
